Organism: Homo sapiens
Source: Enrichr library Virus-Host PPI P-HIPSTer 2020
Set type: human proteins that interact, or are predicted to interact, with a virus or viral protein
Resource: http://phipster.org/

Genes (23):
- B2M (beta-2-microglobulin)
- BAG3 (BAG cochaperone 3)
- BRCA1 (BRCA1 DNA repair associated)
- CTNNB1 (catenin beta 1)
- EZR (ezrin)
- FN1 (fibronectin 1)
- GRB2 (growth factor receptor bound protein 2)
- HSP90AB1 (heat shock protein 90 alpha family class B member 1)
- PLXNA1 (plexin A1)
- PLXNA2 (plexin A2)
- PLXNA4 (plexin A4)
- PLXNB1 (plexin B1)
- PLXNB2 (plexin B2)
- PLXNB3 (plexin B3)
- PLXNC1 (plexin C1)
- SEMA3C (semaphorin 3C)
- SEMA3F (semaphorin 3F)
- SEMA3G (semaphorin 3G)
- SEMA5A (semaphorin 5A)
- SEMA5B (semaphorin 5B)
- SRC (SRC proto-oncogene, non-receptor tyrosine kinase)
- STAT1 (signal transducer and activator of transcription 1)
- STAT3 (signal transducer and activator of transcription 3)

Set: Vaccinia virus semaphorin-like protein (gene: A39R)
